Organism: Homo sapiens
Source: miEAA, GO Annotations indirect mature

microRNAs (52):
hsa-miR-1252-3p, hsa-miR-1468-3p, hsa-miR-181a-5p, hsa-miR-1827, hsa-miR-2114-3p, hsa-miR-221-3p, hsa-miR-2467-5p, hsa-miR-302b-5p, hsa-miR-302d-5p, hsa-miR-3188, hsa-miR-34b-3p, hsa-miR-3614-5p, hsa-miR-3662, hsa-miR-3667-5p, hsa-miR-3670, hsa-miR-3929, hsa-miR-3975, hsa-miR-4252, hsa-miR-4316, hsa-miR-4478, hsa-miR-451b, hsa-miR-4636, hsa-miR-4649-3p, hsa-miR-4696, hsa-miR-4698,
hsa-miR-4722-5p, hsa-miR-4768-3p, hsa-miR-4793-3p, hsa-miR-485-5p, hsa-miR-495-5p, hsa-miR-508-5p, hsa-miR-548aj-5p, hsa-miR-548aw, hsa-miR-548f-5p, hsa-miR-548g-5p, hsa-miR-548x-5p, hsa-miR-556-5p, hsa-miR-596, hsa-miR-6500-3p, hsa-miR-6501-3p, hsa-miR-6512-3p, hsa-miR-665, hsa-miR-6720-5p, hsa-miR-6808-5p, hsa-miR-6823-3p, hsa-miR-6849-3p, hsa-miR-6884-5p, hsa-miR-6893-5p, hsa-miR-7160-5p, hsa-miR-766-3p,
hsa-miR-7703, hsa-miR-940

microRNA set: cell-cell recognition (GO:0009988)
